# phosphoenolpyruvate carboxykinase (GTP) activity

Organism: Dictyostelium discoideum
Source: Gene Ontology annotations
Aspect: molecular function
Evidence codes: IBA biological aspect of ancestor; IEA electronic annotation; ISS sequence or structural similarity

Catalysis of the reaction: GTP + oxaloacetate = GDP + phosphoenolpyruvate + CO2.

Genes annotated directly (1):
- DDB_G0271904 (phosphoenolpyruvate carboxykinase): enables, IEA; ISS; IBA

Identifier: GO:0004613
Synonyms: phosphoenolpyruvate carboxylase (GTP)
Parent terms: is a phosphoenolpyruvate carboxykinase activity
